# bicuspid aortic valve

Organism: Homo sapiens
Source: Harmonizome dataset GWASdb SNP-Phenotype Associations
Set type: phenotype
Association: gene-phenotype associations by manual GWAS curation
Measurement: genetic association by data aggregation from genome-wide association and other genetic association studies

The presence of an aortic valve with two instead of the normal three cusps (flaps). (Human Phenotype Ontology, HP_0001647)

Genes (14):
- MAML3 (mastermind like transcriptional coactivator 3)
- NHERF2 (NHERF family PDZ scaffold protein 2)
- HLA-B (major histocompatibility complex, class I, B)
- PIEZO1 (piezo type mechanosensitive ion channel component 1 (Er blood group))
- SLC17A3 (solute carrier family 17 member 3)
- ZNF385D (zinc finger protein 385D)
- REXO4 (RNA exonuclease 4)
- MYLK (myosin light chain kinase)
- ZBTB16 (zinc finger and BTB domain containing 16)
- TNFRSF1A (TNF receptor superfamily member 1A)
- AXIN1 (axin 1)
- PDIA2 (protein disulfide isomerase family A member 2)
- CD44 (CD44 molecule (IN blood group))
- CSF1R (colony stimulating factor 1 receptor)

Link: http://jjwanglab.org/gwasdb/gwasdb2/gwasdb2/go_trait/HP:0001647
